GOBP_NEUTROPHIL_MEDIATED_CYTOTOXICITY
Homo sapiens, MSigDB 2026.2.Hs, GO biological process

neutrophil mediated cytotoxicity

Exact source: GO:0070942

Members (11):
- ELANE (elastase, neutrophil expressed)
- DAO (D-amino acid oxidase)
- F2 (coagulation factor II, thrombin)
- PCYOX1L (prenylcysteine oxidase 1 like)
- DNASE1 (deoxyribonuclease 1)
- DNASE1L3 (deoxyribonuclease 1L3)
- CTSG (cathepsin G)
- AZU1 (azurocidin 1)
- ARG1 (arginase 1)
- TREM1 (triggering receptor expressed on myeloid cells 1)
- MPO (myeloperoxidase)
